Organism: Homo sapiens
Source: Harmonizome dataset GEO Signatures of Differentially Expressed Genes for Diseases
Set type: disease perturbation
Association: gene-disease associations by differential expression of gene following disease perturbation
Measurement: gene expression by microarray

Increased expression (300):
DDC, TATDN2, PRLR, GABRG1, UBOX5, C1QTNF6, PNLIPRP1, DDRGK1, SF3A3, PLOD2, RABAC1, MYO9B, POMP, NDUFA1, ALDH18A1, FXYD1, GLG1, RTN3, KLF15, PNLIP, MEX3C, SEMA6B, TXNL1, PALM, BAG1,
COXFA4, U2SURP, NDUFS8, FOXC1, CTH, SLC7A10, CYB5A, OGG1, DACT3, NUDT4, PIM3, MT-ND4, TAF5L, ARIH1, LTA4H, SPHK1, GP2, SERF2, GPR137, TRPC5, GABARAPL2, RECQL, USP46, SF3B3, SMG8,
XXYLT1, ADCY3, NEDD9, ATP5MK, SSR1, KCNK3, SNAP23, CSRNP1, SPINT2, P4HA1, H2AZ1, PSEN1, GINM1, STRN3, GPX1, FBXO34, ACADM, NGB, EPN2, CD164, TOLLIP, MT-CO2, DNAJA1, SDHA, ERCC3,
MT-CO1, ABCE1, SELENOK, TRA2B, ZYX, KRTDAP, CSF2RB, SBNO1, C1QTNF5, MED16, KLHL7, NRTN, MRPS21, MPZL2, PDK2, PTP4A2, DRD2, ZBTB39, HSPH1, PLEKHG3, TSC22D4, IGFBP2, SEC62, NDUFB11, SLC22A13,
WT1, G6PC1, MOSPD1, ZBED3, PENK, STARD7, ELOVL6, PTF1A, KLF9, SNX5, TSEN54, TSPAN2, TOMM6, ZNF575, ELF2, DHTKD1, ADRA2B, CCDC47, APPL2, LAMTOR2, ATF5, PIP4P1, HES1, PECR, RCBTB1,
SVIP, BTG1, NDUFB5, HSPD1, CRAT, TMEM50A, RHOBTB2, SCN3B, CTRC, SNRNP40, MAP3K3, COPZ2, MAGT1, ATP5MC1, ATOH8, ADCY2, KAZALD1, NAMPT, NME1, RPL39, SSR4, CTRB2, HNRNPH3, TMBIM4, RRAS2,
NDUFB4, DEGS2, TSC22D3, SULF1, MAPK8, CTSC, DDX39B, ASH1L, ARID2, MPC1, MARCHF6, NCALD, YBX1, ACBD5, RARRES2, MRPL54, COQ8B, NUCB1, CEP350, MSLN, CNGA4, POLE4, ZNF644, LARS1, MTMR2,
LARP1, RPS26, POLE3, PDE7A, RETREG1, FBP2, POLR2F, RASSF3, PCMTD1, DAD1, PDXP, TRMT44, RIDA, TMEM97, FBLN2, BTBD10, DBI, FEM1C, PPP2R5E, ALDH1A1, ABCG4, ASB2, DESI2, TMEM204, DDX51,
IGFBP6, TMEM45B, SNRK, TIMM8B, CXCL14, ERGIC2, HNRNPA2B1, MAN2A1, SELENOF, LURAP1L, NDUFA6, P4HTM, GFI1, IFIT1B, CREB3L1, NDUFC2, ACADVL, PTGFR, PCYT2, TENM2, ZNF655, RBM5, AMD1, DCUN1D4, PCCB,
UNC119, HSPE1, ADRB3, RAB11FIP4, TRIM32, VKORC1, GALT, DENND2B, HDGF, KLF5, IARS1, C12orf57, POU2F3, ACVR1, PSMB3, IFNA4, ACAT1, ZMPSTE24, HSD3B1, ARL8B, ERLEC1, ENY2, RPS6KA2, REEP5, GPC3,
RAB13, BMP7, DHX38, ATP6AP1, KRTCAP2, SMURF2, TMEM208, MED4, CDK16, TXN, FLCN, DEAF1, BMP4, SUSD3, ALDH4A1, NUDCD3, ITGB1, PPM1B, SYNE1, BTG2, NGEF, MAP1A, NUCB2, IL9R, CXXC5,
SYNGR1, TRIO, RMND5A, TBXA2R, AMPH, USP24, AVIL, FAM220A, CPA1, DHODH, SREBF2, DCAF5, SHISA4, COX5A, IMPACT, GABRD, PLEKHF1, RNASEK, CCS, ELP6, ETV3, YJU2B, IGF1, TECR, HAND1

Decreased expression (300):
EIF3D, PHF1, EIF3H, UQCRC1, DSP, CDK4, PFN1, SELENBP1, TCP1, PNPLA7, PTOV1, SLC33A1, CCNDBP1, SLC25A22, MMADHC, SRP68, RPS19, ARL2BP, SGTA, DARS2, DLST, DSC2, EIF3M, RPL4, CAPRIN1,
RPL3, PFDN5, TRMT112, LBH, ATIC, SGSM3, RNASE1, NACA, EIF4A2, RNASEH2B, SEC24D, WEE1, VDAC1, GOLGB1, ZFAND6, ALDOA, RAD23B, RPS17, PXMP2, TERF2IP, MTMR6, NCLN, TNPO2, BCKDK, DHX16,
UBQLN4, EIF3B, NOP53, SDF2, PPP2R1A, COPB2, PSMD5, SLC4A2, ABCF1, TRABD, ZNF354C, NUBP2, UBE2J2, GRN, CCNH, POLR1H, NUFIP1, SEC23B, IMPDH2, LONP2, EIF4B, RLIM, TSPO, CGNL1, DDA1,
ABHD4, FAM120A, SLC20A1, RPS6, EIF3A, FAU, NOAZFP, GTF2B, EEF1D, IRAK1, TRIM28, NOP58, DNAJB9, RPL18A, ACO1, KRT18, CENPV, NSA2, SFXN3, ARF6, DNAJA2, BRI3, TRIM27, OXA1L, GNL2,
SEPTIN9, PRKAR1B, VDAC2, CLNS1A, GLUD1, RPS27A, TRIM41, SLC66A2, DAZAP2, UBP1, PLPP5, TMA16, TRPM7, BRD8, ARFGAP2, BLOC1S6, ARFGAP1, UBXN4, HID1, QTRT1, RHBDD2, FBXO8, ABTB1, ACY1, YME1L1,
PDIA2, NDEL1, CRTAP, RPL10, STX3, MED10, PGS1, HIBCH, FAF1, CCT4, PRDX2, SSH3, SUMO1, RPS8, MCRS1, RPL22, SLC37A4, TSR3, CHMP5, CDK7, PTTG1IP, TTC9, PCOLCE2, GAK, PHAX,
BLMH, MRPL4, TRMT61A, BTF3, HSPA5, SMAD1, SURF1, RNF181, VPS4B, RPS14, KRCC1, PELO, RPL18, TIMM10, HSD3B7, PLAA, POLR2I, ITGB1BP1, MESD, H1-0, UBE2G1, MAN1B1, CNBP, YRDC, CTNNA1,
UBXN1, IL11RA, ATG3, RAI1, DUS3L, COPG1, LSM2, ATP5F1B, NUB1, TTL, PSMD6, EIF3F, ARFGAP3, SLC39A7, EIF4H, DHRS4, PGP, TSPAN12, PDP1, SSRP1, PCBP1, PTPN6, CMAS, PRPSAP1, FEM1A,
TIMP3, CLCC1, RCL1, LRRC8A, TBC1D10B, ALDH16A1, RGL2, ANAPC2, COMMD3, FAM174A, EIF3E, DTD1, OS9, LACTB2, MYO18A, RNASE4, SF3B5, ASCL2, RPS4Y1, MORF4L1, ADH5, WDR24, CAPN7, TMEM63A, ARL1,
KRT8, MRPL15, GET4, CTSB, TST, ILF2, SURF2, DGKQ, TMEM165, PEX6, RPS15A, EMC6, TOM1, TMED3, LPIN3, RPTOR, STARD10, BZW2, SLC25A3, CDKL3, XYLT2, NUMA1, AP2A2, TMEM53, MRPL1,
DIABLO, MTRF1L, XDH, WNK2, RPL19, BAP1, ATG13, CEL, SIDT2, KCMF1, GNPNAT1, BCKDHB, NBR1, GNAI3, ORC2, ARV1, RPL10A, SDCBP, ADPRS, COPA, POLDIP2, POLR1C, XBP1, CFDP1, FAM53A,
TGFBR1, SCYL1, NUDT22, NUS1, VAPA, COQ8A, FDX1, MYL12A, NOSIP, APH1B, MTPN, PPDPF, YPEL5, SPAG9, NPM1, GNB2, IST1, MAP2K3, GDI2, ADK, NAA38, RAC1, EFR3A, RXRB, NMT1

Gene set: Alcohol poisoning_Pancreas_GSE3311
Study: GSE3311
Link: http://www.ncbi.nlm.nih.gov/geo/query/acc.cgi?acc=GSE3311
